histone methacryltransferase activity
Bos taurus, Gene Ontology annotations

Catalysis of the reaction: 2-methylpropenoyl-CoA + L-lysyl-[protein] = N6-methacrylyl-L-lysyl-[protein] + CoA + H+. Methacryl-CoA is a synonym of 2-methylpropenoyl-CoA.

Identifier: GO:0140218
Synonyms: histone 2-methylpropenoyl transferase activity
Parent terms: is a histone modifying activity
Aspect: molecular function
Evidence codes: IEA electronic annotation

Genes annotated directly (1):
- HAT1 (histone acetyltransferase 1): enables, IEA
